Set: fatty acid catabolic process (GO:0009062)
Species: Caenorhabditis elegans
Database: WormEnrichr library Coexpression Predicted GO Biological Process 2018
Set type: genes predicted for the term from their co-expression with genes already linked to it

Genes (200):
ctsa-3.1, cpl-1, rhr-1, Y7A5A.1, mrp-3, qdpr-1, srdh-1, C01B10.3, pck-2, act-5, prx-6, cyp-35A2, C18B2.5, oatr-1, zipt-2.1, drd-1, lonp-2, kmo-1, vha-4, R07E3.1, elo-6, cpr-6, cnnm-2, F09E5.3, T04B8.5,
pah-1, dpyd-1, ZK550.6, T02G5.7, acaa-2, slc-17.6, tpi-1, sgk-1, pcp-1, zipt-13, acox-1.4, sek-4, dhs-28, hphd-1, C17C3.1, ech-4, cth-1, fat-5, csq-1, strt-10, acl-7, aagr-2, ldp-1, acs-1, cept-1,
Y32F6B.1, F32H5.1, dhcr-24, pcp-4, unc-27, T25B9.9, aagr-1, vglu-2, cyp-33C9, col-42, slc-36.2, apy-1, F35C8.5, Y32F6A.4, haf-4, trak-1, gly-5, tatn-1, bckd-1B, ech-7, fce-1, pgm-1, pmt-2, prx-5, rpl-3,
acox-3, ctl-1, adt-2, fat-6, C38H2.2, got-1.2, mdh-1, gpd-3, zip-3, cpr-5, ctsa-2, hacl-1, daf-22, K05B2.4, fshr-1, fat-4, ech-8, prx-11, nduf-9, ltah-1.2, cpt-2, acox-1.1, ftn-2, gba-4, asp-2,
aat-4, vha-6, mlc-1, gba-1, gpd-2, mak-1, gob-1, R09F10.1, tnt-2, Y38F2AR.12, K12H4.7, K02F3.2, cpr-4, R102.4, ctsa-1.1, gstk-1, cpt-5, catp-7, inx-16, vha-20, gta-1, F56F10.1, gst-42, asp-4, gcp-2.1,
C45E5.1, pcp-3, let-754, asg-2, nspg-6, bcat-1, cpz-2, fat-2, gpdh-2, kat-1, Y87G2A.2, Y47G6A.5, amt-4, hpd-1, ech-5, cpz-1, abhd-3.1, tmem-135, gst-10, Y51A2D.13, vha-16, prdh-1, R11F4.1, alp-1, nhr-8,
acdh-10, tdo-2, C14H10.3, cdr-2, lipl-5, dif-1, gsnl-1, pbo-4, asp-5, pmt-1, maoc-1, B0395.3, spl-1, elo-2, acox-1.6, pcp-2, mnr-1, prx-13, smp-2, asp-3, haf-9, gas-1, bas-1, B0303.11, pgp-3,
decr-1.1, sptl-1, nhr-80, K07E3.4, fbp-1, C26B9.5, elo-5, mecr-2, etfa-1, elo-1, AC3.5, acox-1.5, cth-2, C31H5.6, pyk-2, nhx-2, abt-4, ctl-2, asb-2, kynu-1, cdf-2, mxl-3, haao-1, cbl-1, mans-2
